# endoderm

Organism: Danio rerio
Source: ZFIN single-gene phenotypes, by affected structure or process
Aspect: zebrafish anatomy

Genes whose perturbation gives this phenotype (42):
- tdgf1 (teratocarcinoma-derived growth factor 1): (aplastic) tdgf1<tz257/tz257> ZDB-PUB-080218-4; (aplastic) tdgf1<tz257/tz257> ZDB-PUB-071118-29; (aplastic) tdgf1<tz257/tz257> ZDB-PUB-070820-1; 3 more
- pbx4 (pre-B-cell leukemia transcription factor 4): (morphology) pbx4<b557/b557> ZDB-PUB-070212-42
- dyrk1b (dual specificity tyrosine phosphorylation regulated kinase 1B): (decreased amount) WT + MO1-dyrk1b ZDB-PUB-091221-23
- sox32 (SRY-box transcription factor 32): (absent) sox32<ta56/ta56> ZDB-PUB-991102-11; (absent) s870Tg + CRISPR10-sox32 + CRISPR11-sox32 + CRISPR12-sox32 + CRISPR13-sox32 ZDB-PUB-180706-3; (aplastic) sox32<ta56/ta56> ZDB-PUB-080218-4; 7 more
- smad2 (SMAD family member 2): (absent) smad2<vu99/vu99> (AB/TL) ZDB-PUB-150415-7
- tbx16 (T-box transcription factor 16): (decreased amount) ha01Tg + MO3-tbx16 ZDB-PUB-170629-1; (decreased amount) AB + MO3-tbx16 ZDB-PUB-170629-1; (spatial pattern) ha01Tg + MO3-tbx16 ZDB-PUB-170629-1
- ccn2a (cellular communication network factor 2a): (antero-medial region decreased object quality) ha01Tg; ncv11Tg + MO3-ccn2a ZDB-PUB-141015-1; (anterior region apoptotic) ha01Tg + MO3-ccn2a ZDB-PUB-141015-1; (apoptotic process increased occurrence) ha01Tg + MO3-ccn2a ZDB-PUB-141015-1
- nanog (nanog homeobox): (decreased distribution) nanog<m1435> ZDB-PUB-171204-8; (decreased amount) nanog<m1435> ZDB-PUB-171204-8; (decreased distribution) nanog<m1435/m1435> ZDB-PUB-171204-8; 1 more
- sfrp5 (secreted frizzled-related protein 5): (decreased size) WT + MO1-sfrp5 ZDB-PUB-130605-16
- cftr (CF transmembrane conductance regulator): (decreased distribution) cftr<scu102/scu102> (AB) ZDB-PUB-201020-34
- s1pr2 (sphingosine-1-phosphate receptor 2): (convergent extension process quality) s1pr2<m93/m93>; ha01Tg ZDB-PUB-130124-24; (anterior region increased width) s1pr2<m93/m93>; ha01Tg ZDB-PUB-130124-24; (antero-medial region decreased object quality) ha01Tg; ncv11Tg + MO1-s1pr2 ZDB-PUB-141015-1; 7 more
- pou5f3 (POU domain, class 5, transcription factor 3): (absent) pou5f3<m793/m793> ZDB-PUB-171204-8
- fhl1b (four and a half LIM domains 1b): (increased distribution) WT + MO1-fhl1b + MO2-fhl1b ZDB-PUB-160205-2; (lateral region mislocalised) nl1Tg + MO1-fhl1b + MO2-fhl1b ZDB-PUB-160205-2
- fn1a (fibronectin 1a): (increased width) ha01Tg + MO1-fn1a + MO4-tp53 ZDB-PUB-180808-6
- shha (sonic hedgehog signaling molecule a): (absent) AB + MO1-shha ZDB-PUB-191206-9
- yap1 (Yes1 associated transcriptional regulator): (cellular quality) ha01Tg + MO1-yap1 ZDB-PUB-141015-1; (cellular quality) AB + MO1-yap1 ZDB-PUB-141015-1; (anterior region apoptotic) ha01Tg + MO1-yap1 ZDB-PUB-141015-1; 2 more
- apela (apelin receptor early endogenous ligand): (apoptotic process increased occurrence) apela<a142/a142> ZDB-PUB-171110-5; (apoptotic process increased occurrence) apela<a141/a141> ZDB-PUB-171110-5; (cell migration involved in gastrulation disrupted) apela<a141/a141>; ha01Tg ZDB-PUB-140317-12; 6 more
- mixl1 (Mix paired-like homeobox): (endodermal cell decreased amount) mixl1<m425/m425> ZDB-PUB-080218-4
- smad1 (SMAD family member 1): (morphology) WT + MO1-smad1 ZDB-PUB-070907-21
- ins (preproinsulin): (decreased amount) jh1Tg + MO2-ins ZDB-PUB-151216-14
- net1 (neuroepithelial cell transforming 1): (decreased amount) TU + MO1-net1 ZDB-PUB-170806-6
- met (MET proto-oncogene, receptor tyrosine kinase): (decreased size) WT + MO2-met ZDB-PUB-101027-24
- pitx2 (paired-like homeodomain 2): (anterior region increased width) pitx2<ups6/ups6>; s870Tg ZDB-PUB-180629-6; (extracellular matrix decreased amount) pitx2<ups6/ups6>; s870Tg ZDB-PUB-180629-6; (spatial pattern) pitx2<ups6/ups6> ZDB-PUB-180629-6
- gdf3 (growth differentiation factor 3): (absent) gdf3<zy52/zy52> (AB) ZDB-PUB-171117-6; (decreased amount) gdf3<zy52/zy52> (AB) ZDB-PUB-171117-6; (absent) gdf3<zy51/zy51> (AB) ZDB-PUB-171117-6; 1 more
- gpc4 (glypican 4): (mislocalised) gpc4<m119/m119> ZDB-PUB-991102-11; (convergent extension involved in gastrulation decreased efficacy) gpc4<fr6/fr6>; ha01Tg ZDB-PUB-180808-6; (convergent extension involved in gastrulation process quality) gpc4<fr6/fr6>; ha01Tg ZDB-PUB-180808-6; 3 more
- rpl22l1 (ribosomal protein L22-like 1): (decreased distribution) WT + MO2-rpl22l1 ZDB-PUB-171204-53
- cxcr4a (C-X-C motif chemokine receptor 4a): (mislocalised anteriorly) cxcr4a<um20/um20> ZDB-PUB-091023-4; (cell migration involved in gastrulation process quality) cxcr4a<a169/a169> ZDB-PUB-171110-5; (spatial pattern) cxcr4a<a169/a169> ZDB-PUB-171110-5; 1 more
- hnf1ba (HNF1 homeobox Ba): (morphology) hnf1ba<s917/s917> ZDB-PUB-080519-1
- celf1 (cugbp, Elav-like family member 1): (cell population proliferation decreased process quality) ha01Tg + MO1-celf1 + MO2-celf1 ZDB-PUB-130906-3; (cell decreased amount) WT + MO1-celf1 + MO2-celf1 ZDB-PUB-130906-3; (cell migration process quality) ha01Tg + MO1-celf1 + MO2-celf1 ZDB-PUB-130906-3
- meis3 (myeloid ecotropic viral integration site 3): (absent) AB + MO1-meis3 ZDB-PUB-150912-13
- fscn1a (fascin actin-bundling protein 1a): (decreased amount) TU + MO1-fscn1a ZDB-PUB-160823-6; (decreased amount) fscn1a<ioz100/ioz100> + MO1-fscn1a ZDB-PUB-160823-6; (decreased amount) fscn1a<ioz100/ioz100> ZDB-PUB-160823-6
- dicer1 (dicer 1, ribonuclease III): (endodermal cell decreased amount) dicer1<hu715/hu715> ZDB-PUB-070907-26; (endodermal cell decreased amount) dicer1<hu896/hu896> ZDB-PUB-070907-26
- ndr1 (nodal-related 1): (endodermal cell increased amount) WT + MO5-ndr1 ZDB-PUB-070907-26; (endodermal cell decreased amount) ndr1<cz35/cz35> ZDB-PUB-080218-4
- dusp4 (dual specificity phosphatase 4): (morphology) WT + MO1-dusp4 ZDB-PUB-080826-43
- septin15 (septin 15): (absent) WT + MO1-septin15 ZDB-PUB-160427-3
- lft2 (lefty2): (increased amount) lft2<a146/a146> ZDB-PUB-171110-5; (increased distribution) lft2<a146/a146> ZDB-PUB-171110-5; (endodermal cell decreased amount) WT + MO3-lft2 ZDB-PUB-070907-26; 1 more
- usp4 (ubiquitin specific peptidase 4): (decreased amount) AB + MO2-usp4 ZDB-PUB-170505-9; (decreased amount) AB + MO3-usp4 ZDB-PUB-170505-9
- f2 (coagulation factor II, thrombin): (increased amount) WT + MO1-f2 ZDB-PUB-090518-21
- spns2 (SPNS lysolipid transporter 2, sphingosine-1-phosphate): (structure) ne2067Tg + MO1-spns2 ZDB-PUB-081217-22; (shape) ne2067Tg + MO1-spns2 ZDB-PUB-081217-22
- lamb1a (laminin subunit beta 1a): (increased width) ha01Tg + MO1-lamb1a + MO4-tp53 ZDB-PUB-180808-6
- dcaf1 (ddb1 and cul4 associated factor 1): (malformed) WT + MO1-dcaf1 ZDB-PUB-190712-9; (increased amount) WT + MO1-dcaf1 ZDB-PUB-190712-9
- smad4a (SMAD family member 4a): (decreased amount) smad4a<fci101/fci101> ZDB-PUB-211106-4

Further genes annotated to more specific terms (25):
smyd3, nup214, cxcl12b, pthlha, carmil3, kremen1, ogt.1, col8a1a, foxi1, pth1r, hdac1, glis3, hwa, noto, mib1, ppp1r12a, cdx1b, zmiz2, fbxo5, fzd2, sec31a, cnpy1, ids, aplnrb, osr1

Identifier: ZFA:0000017
Parent terms: is a anatomical entity; is a primary germ layer
Child terms with annotated genes: hypochord (12); pharyngeal endoderm (13); endodermal cell (21)
